Organism: Homo sapiens
Source: CellMarker 2.0
Tissue: Umbilical cord blood
Condition: normal

Marker genes (2):
- CD14 (CD14 molecule): experiment (PMID 33627473)
- CD68 (CD68 molecule): experiment (PMID 33627473)

Cell type: Macrophage, Umbilical cord blood
Cell Ontology: CL:0000235
Papers: Linear-time cluster ensembles of large-scale single-cell RNA-seq and multimodal data. Genome research 2021 (PMID 33627473)
